negative regulation of protein localization to plasma membrane
Homo sapiens, miEAA, miRPathDB GO Biological process mature

microRNAs (3):
- hsa-miR-133a-3p
- hsa-miR-574-3p
- hsa-miR-133b
